Organism: Homo sapiens
Source: Harmonizome dataset GO Biological Process Annotations 2023
Set type: biological process
Association: gene-biological process associations from curated gene annotations
Measurement: association by literature curation

Genes (14):
- ANKS1A (ankyrin repeat and sterile alpha motif domain containing 1A)
- CD2AP (CD2 associated protein)
- EPHA8 (EPH receptor A8)
- ITGA11 (integrin subunit alpha 11)
- ITGA2 (integrin subunit alpha 2)
- ITGB1BP1 (integrin subunit beta 1 binding protein 1)
- NELL1 (neural EGFL like 1)
- NTN1 (netrin 1)
- OPHN1 (oligophrenin 1)
- P2RY12 (purinergic receptor P2Y12)
- PTPRC (protein tyrosine phosphatase receptor type C)
- SDCBP (syndecan binding protein)
- SHTN1 (shootin 1)
- VEGFC (vascular endothelial growth factor C)

Gene set: substrate-dependent cell migration
The orderly movement of a cell from one site to another along a substrate such as the extracellular matrix; the migrating cell forms a protrusion that attaches to the substrate. (Gene Ontology, GO_0006929)
Link: http://amigo.geneontology.org/amigo/term/GO_0006929
